Transcription factor: ZNF394 (zinc finger protein 394)
Species: Homo sapiens
Database: ChEA3 tissue library, heart
Content: genes co-expressed with the factor in samples of this tissue

Co-expressed genes (300):
ZNF791, UIMC1, PDE12, OTULIN, CRCP, MORC3, PTPDC1, SPIDR, TBCCD1, MIDEAS, ZNF563, LIPT1, SAMD8, RBSN, WDR20, RNF168, MTMR12, ZNF577, ZNF333, ESYT2, FBXO34, BORCS5, TMEM192, LRRC57, RELCH,
NUP98, TRAF6, NSUN4, DCAF1, IBA57, GDAP2, ZNF329, STK3, TM2D1, ZZEF1, STX8, ARMC8, GIGYF2, VRK3, ELF2, ZNF304, MTO1, ZPR1, ASXL2, GK5, YY1AP1, TSPAN31, SENP5, CRYZL1, SPAG9,
MTPAP, MED17, HIVEP2, HINFP, CEP104, ZNF680, ZNF230, RAB33B, ZNF595, DUSP11, ZNF17, ARL17B, ZNF7, NAPG, AGO3, ZBTB21, ZBTB25, ZNF615, USP38, TYW1, IFIT5, SMU1, FAM76A, XIAP, DYRK1A,
ZNF585B, GON4L, NMD3, RBBP5, DIDO1, ZNF548, MKLN1, KBTBD2, PARP14, ZNF426, SRRD, TMEM33, RP11-437B10.1, LONP2, TRMT10B, PIK3R4, CNOT4, SPG11, ITCH, ZNF81, BICD2, CDK13, PEX13, ITPR1, DYRK3,
KLC1, SNX19, ELF1, DHX8, ZNF543, ZNF527, DUSP28, AFF1, RSPH3, UBE4A, AHCTF1, RETREG3, CCNH, PDZD8, EXOC8, ARFGEF1, PAG1, TRIM68, QTMAN, SEC22C, DDX59, SRFBP1, VCPIP1, ZNF570, RASAL2,
TRNT1, GFOD2, HERC4, NOL9, ZNF317, ZC3H12C, EXOSC2, SAR1B, ZNF562, INPP4A, SMARCA2, FBXL3, SFMBT2, RICTOR, CCDC127, MSL2, ZNF132, FOXJ3, RAB2B, GLIPR1L2, FGD4, RREB1, TRUB2, ASB3, TCTN1,
BAG5, HIPK1, GINS3, CRPPA, ECPAS, N4BP2L2, PRXL2C, DDX19A, NUFIP2, CSTF2T, PTPRM, IFIH1, POLR2D, WDFY2, CA6, FNIP1, GARRE1, MAP3K2, ZNF546, ASH1L, ICA1L, GZF1, ATG14, RBM28, ARFGEF2,
PURA, AKAP10, USP8, PRKCE, RNF13, ZCCHC4, UPRT, PHC3, SCAF8, STAG3L5P, ZNF26, ZNF483, ZNF684, MTFMT, NECAP1, FAM120C, KLHL36, FBXO42, CEP350, INVS, TEP1, NLRC3, SLC7A6OS, ZNF721, GPALPP1,
CPED1, TEFM, CAPN7, PCDHGA6, SLC37A2, EZH1, LMBR1L, MAP3K4, ZNF841, NDUFAF7, DRC9, ZNF619, KLF7, PDE8A, ZBTB8A, CTD-2245F17.3, ALPK1, RNF125, UNC13B, IL12RB1, RAPGEF2, MIA2, FOXN2, STARD13, ZNF250,
ZNF248, PPP4R3A, KANSL1, TCEANC2, KRABD5, FAABTP, MLH3, KANSL2, INO80D, MIA3, PLEKHA3, NBEAL1, KIF16B, HERC1, ZNF263, REV3L, COG3, ALS2, LRRC28, PCDHB11, ZNF776, C15orf40, SETX, RALGAPA2, LMTK2,
EMSY, NMNAT1, DNAJC3, DGKE, HTT, DCUN1D3, SLC35F5, HSCB, FAN1, TBC1D24, ZBTB3, FAM193A, CYREN, METTL2A, ARHGAP17, ESCO1, TBC1D5, PIGA, C2orf42, SCAND2P, CRNKL1, DPH6, ZNF37A, ZNF16, METTL2B,
ZNF44, PIK3CA, EXOSC6, COA7, CNKSR3, ZNF487, PCDHB13, DNHD1, AFG1L, ETV3, YOD1, POLK, MED9, SIK2, ZFX, CEP85L, ZNF14, MRPL42, TRPC1, TENT2, GPKOW, ZC3H8, FAM185A, HECTD1, FKBP15
